# ectodermal dysplasia 10A, hypohidrotic/hair/nail type, autosomal dominant

Organism: Homo sapiens
Source: GenCC gene-disease validity submissions

Genes (1):
- EDAR (ectodysplasin A receptor): moderate (autosomal dominant, Ambry Genetics); strong (autosomal dominant, Labcorp Genetics (formerly Invitae)) PMID:10431241 PMID:10431242

Identifier: MONDO:0007509
